Organism: Drosophila melanogaster
Source: Gene Ontology annotations
Aspect: biological process
Evidence codes: IDA direct assay; IEA electronic annotation; IGI genetic interaction; IMP mutant phenotype; NAS non-traceable author statement; TAS traceable author statement

Genes annotated directly (38):
- Adf1 (Adh transcription factor 1): involved in, NAS PMID:11462211
- amn (amnesiac): involved in, IDA PMID:15504331
- Blos1 (Biogenesis of lysosome-related organelles complex 1, subunit 1): involved in, IMP PMID:25568125
- chico (chico): involved in, IMP PMID:22342328
- dnc (dunce): involved in, TAS PMID:11462211; TAS PMID:11715043; IEA
- Dop1R1 (Dopamine 1-like receptor 1): involved in, IMP PMID:19521527; IMP (occurs in FBbt:00005801) PMID:36701232
- drk (downstream of receptor kinase): involved in, IMP PMID:19244537
- drl (derailed): involved in, TAS PMID:11462211; IMP PMID:12488817
- Dysb (Dysbindin): involved in, IMP PMID:25568125
- Egfr (Epidermal growth factor receptor): involved in, IMP PMID:23512935
- Fas2 (Fasciclin 2): involved in, TAS PMID:11703918
- Fmr1 (Fragile X messenger ribonucleoprotein 1): involved in, IMP PMID:18776892; IMP PMID:22080836
- futsch (futsch): involved in, IMP PMID:15772149
- Gad1 (Glutamic acid decarboxylase 1): involved in, IMP PMID:19043409
- gish (gilgamesh): involved in, IMP PMID:20826312
- Krn (Keren): involved in, IMP PMID:23512935
- mbm (mushroom body miniature): involved in, TAS PMID:11462211
- mir-276a (mir-276a stem loop): involved in, IMP PMID:23536094
- mnb (minibrain): involved in, IMP PMID:4020527
- Nf1 (Neurofibromin 1): involved in, IMP PMID:10706287; IMP PMID:20668197
- Nmdar1 (NMDA receptor 1): involved in, IMP PMID:15823532; IGI with PQBP1 PMID:20962230
- Orc3 (Origin recognition complex subunit 3): involved in, TAS PMID:11462211
- Pka-C1 (Protein kinase, cAMP-dependent, catalytic subunit 1): involved in, IMP PMID:10467582; IMP (occurs in FBbt:00005801) PMID:36701232
- Pka-R1 (Protein kinase, cAMP-dependent, regulatory subunit type 1): involved in, NAS PMID:11462211; IMP PMID:9348350
- Pka-R2 (Protein kinase, cAMP-dependent, regulatory subunit type 2): involved in, IMP (occurs in FBbt:00005801) PMID:36701232
- Pp1-87B (Protein phosphatase 1 at 87B): involved in, IMP PMID:8382739
- PQBP1 (Poly-glutamine tract binding protein 1): involved in, IMP PMID:20962230
- prt (portabella): involved in, IMP PMID:22017990
- rg (rugose): involved in, IMP PMID:23100440
- rsh (radish): involved in, TAS PMID:11462211
- rut (rutabaga): involved in, TAS PMID:11715043; IMP (occurs in FBbt:00005801) PMID:36701232
- sgg (shaggy): involved in, IMP PMID:17360579
- shi (shibire): involved in, IDA PMID:15504331
- spi (spitz): involved in, IMP PMID:23512935
- sra (sarah): involved in, IMP PMID:14668437
- Syn (Synapsin): involved in, IMP PMID:15255973
- trp (transient receptor potential): involved in, IMP PMID:10995445
- vn (vein): involved in, IMP PMID:23512935

GO term: olfactory learning
Any process in an organism in which a relatively long-lasting adaptive behavioral change occurs in response to (repeated) exposure to an olfactory cue.
Identifier: GO:0008355
Parent terms: is a associative learning; is a olfactory behavior
